Organism: Homo sapiens
Source: Comparative Toxicogenomics Database

Marker or mechanism genes (203):
- ABCB5: PMID 15899824
- ACER3: PMID 22535842
- ADAMTS20: PMID 21559390
- AKR1B10: PMID 21499247
- ALDH1A1: PMID 31580832
- ALDH1A3: PMID 31580832
- APEX1: PMID 16373707
- ARL2: PMID 22535842
- ARL5B: PMID 22535842
- ARNT: PMID 21983785
- ASF1A: PMID 22535842
- ASIP: PMID 18488027, 18641652, 21983785
- ATM: PMID 21983787
- AURKA: PMID 22535842
- BATF2: PMID 22535842
- BRAF (B-Raf proto-oncogene, serine/threonine kinase): PMID 18421705, 19282848, 20973932, 21499247, 21606968
- BSG: PMID 36574092
- BZW1: PMID 22535842
- C11orf68: PMID 22535842
- CAPN1: PMID 22535842
- CASP10: PMID 18563783
- CASP8: PMID 18563783, 21983787
- CBS: PMID 25205294
- CCDC63 (coiled-coil domain containing 63): PMID 21499247
- CD163L1: PMID 22842228
- CD274: PMID 20143437
- CDC50B: PMID 16778180
- CDK2 (cyclin dependent kinase 2): PMID 21559390
- CDKN1C (cyclin dependent kinase inhibitor 1C): PMID 17145863
- CDKN2A: PMID 24495407, 29426936
- CLNS1A: PMID 22535842
- CNNM1: PMID 16778180
- COL2A1 (collagen type II alpha 1 chain): PMID 16778180
- CP: PMID 23792645
- CPT1C: PMID 16778180
- CRYBG1: PMID 22402438
- CST6: PMID 22535842
- CTH: PMID 25205294
- CUBN: PMID 22535842
- CUL3: PMID 22535842
- CYP1B1: PMID 17145863
- DCBLD1: PMID 22535842
- DCC: PMID 22842228
- DDIT4L: PMID 16778180
- DLG2: PMID 22535842
- DNAJC1: PMID 22535842
- DNAJC15: PMID 17145863
- DRAP1: PMID 22535842
- DSC1: PMID 22197931
- E2F1: PMID 15574415, 16827129
- ECHDC1: PMID 22535842
- EDA: PMID 22535842
- EIF1AD (eukaryotic translation initiation factor 1A domain containing): PMID 22535842
- EP300: PMID 23698071
- EPB41: PMID 17145863
- EPHX3: PMID 16778180
- EPO: PMID 15743794
- EPOR: PMID 21860424
- ERBB4: PMID 19718025
- ERCC1: PMID 21722328
- F2RL1 (F2R like trypsin receptor 1): PMID 17145863
- FASN: PMID 18770866, 20805790, 21213365
- FAT4: PMID 22197931
- FHIP2A: PMID 22535842
- FLT1: PMID 19718025
- FTO (FTO alpha-ketoglutarate dependent dioxygenase): PMID 23455637
- GAB2: PMID 22535842
- GDF15 (growth differentiation factor 15): PMID 17145863
- GLO1: PMID 20093988
- GNA11: PMID 23432625
- GNAQ: PMID 23432625
- GOPC: PMID 22535842
- GPAM: PMID 22535842
- GPHA2: PMID 22535842
- GRIN2A: PMID 21499247
- GRM3 (glutamate metabotropic receptor 3): PMID 21946352, 22842228
- HDAC2: PMID 22535842
- HDAC6: PMID 22535842
- HIKESHI: PMID 22535842
- HOXA9: PMID 16778180
- HOXB13: PMID 17145863
- HOXD12: PMID 16778180
- HPSE: PMID 22240343
- HRAS: PMID 30619488
- HS3ST5 (heparan sulfate-glucosamine 3-sulfotransferase 5): PMID 22535842
- HSPA1A: PMID 26984758
- IL1RAPL1: PMID 22535842
- INCENP: PMID 22535842
- IQCH: PMID 22535842
- JAKMIP2: PMID 22842228
- JMJD6: PMID 30619488
- KDM1A: PMID 29438700
- KDM4A: PMID 29438700
- KDM4B: PMID 29438700
- KDM4C: PMID 29438700
- KHDRBS2: PMID 21499247
- KIF18B: PMID 31617652
- KLRB1: PMID 17295095
- KLRK1: PMID 17295095
- LGALS3: PMID 23994248
- LRP1B: PMID 22197931
- LXN: PMID 17145863
- MAGEA1: PMID 26640592
- MAGEC1: PMID 22842228
- MAP2K1: PMID 22197931
- MAP2K2: PMID 22197931
- MAP3K5: PMID 22197930
- MAP3K9: PMID 22197930
- MC1R: PMID 19578364, 21559390, 21983785
- MDM2: PMID 17210701
- MELTF: PMID 16704991
- MET: PMID 29426936
- MIR340: PMID 25043973
- MITF: PMID 25043973
- MLANA: PMID 26640592
- MLLT10: PMID 22535842
- MPST: PMID 25205294
- MRPL49: PMID 22535842
- MTAP: PMID 19578364
- MTPAP: PMID 22535842
- MX2 (MX dynamin like GTPase 2): PMID 21983787
- MYO7A: PMID 22535842
- NDRG1: PMID 15341671
- NF1: PMID 25119042, 26214590
- NFKBIE: PMID 26343386
- NGFR: PMID 30339727
- NPAP1: PMID 22842228
- NRAS: PMID 22535842, 22842228, 23432625, 25043973, 26214590
- NT5DC1: PMID 22535842
- NUS1: PMID 22535842
- PARP1: PMID 28759004
- PAX4: PMID 18949370
- PAX6: PMID 16778180
- PCDHB8: PMID 21499247
- PHGDH: PMID 21804546
- PIP4K2A: PMID 22535842
- PKMYT1: PMID 22535842
- PLCB4: PMID 21499247
- PMEL: PMID 26640592
- POT1: PMID 24686849
- PPARG: PMID 14512786, 28962521
- PPP1R14B (protein phosphatase 1 regulatory inhibitor subunit 14B): PMID 22535842
- PPP6C: PMID 22842228
- PRAME: PMID 16179254
- PRDX2: PMID 16778180
- PRSS23: PMID 22535842
- PTEN: PMID 10978354, 19282848, 22535842
- PTER: PMID 22535842
- PTGS2: PMID 17145863, 17499752, 18454317
- PTK2B (protein tyrosine kinase 2 beta): PMID 19718025
- PTPRK: PMID 22535842, 22842228
- PTPRO: PMID 21499247
- QPCT: PMID 17145863
- RAC1: PMID 22842228
- RAC2: PMID 17145863
- RAI1: PMID 22535842
- RAP1GAP (RAP1 GTPase activating protein): PMID 19147557, 22614916
- RASA2: PMID 26214590, 26502337
- RAX: PMID 16778180
- REC8: PMID 16778180
- RFX6: PMID 22535842
- RIN1: PMID 22535842
- ROS1 (ROS proto-oncogene 1, receptor tyrosine kinase): PMID 22535842
- RPP38: PMID 22535842
- RPS3: PMID 22535842
- S100A4: PMID 29179997
- SAC3D1: PMID 22535842
- SDHD: PMID 25261935
- SETDB1 (SET domain bifurcated histone lysine methyltransferase 1): PMID 21983785
- SF1: PMID 22535842
- SIPA1: PMID 22535842
- SLC15A2: PMID 22842228
- SLC17A5: PMID 21499247
- SLC25A45: PMID 22535842
- SLC35G2: PMID 16778180
- SLC39A12 (solute carrier family 39 member 12): PMID 22535842
- SLC45A2: PMID 18563784, 21559390
- SLC6A11: PMID 21499247
- STIP1: PMID 22535842
- STX17: PMID 18641652
- SUZ12: PMID 25119042
- SYK: PMID 17145863
- SYT4: PMID 21499247
- TAS2R60: PMID 21499247
- TFPI2: PMID 17372906
- TLR4: PMID 22842228
- TMEM132B: PMID 21499247
- TNC: PMID 22842228
- TNFRSF19 (TNF receptor superfamily member 19): PMID 17187358
- TP53: PMID 17210701, 21691232, 22842228, 29574239
- TRRAP: PMID 21499247
- TSPYL4: PMID 22535842
- TYR: PMID 18488027, 19578364, 21559390, 26640592
- TYRP1: PMID 26640592
- UGT2B10: PMID 21499247
- USP6NL: PMID 22535842
- VEGFC: PMID 17562445
- VGLL2: PMID 22535842
- WDR74: PMID 22535842
- WFDC1: PMID 17145863
- XRCC3: PMID 11059748
- ZNF438: PMID 22535842
- ZNF831: PMID 21499247

Therapeutic target genes (22):
- NPPA (natriuretic peptide A): PMID 18004088
- IFNA5 (interferon alpha 5): PMID 16809738
- IFNG (interferon gamma): PMID 9794839
- IL2 (interleukin 2): PMID 12374674, 12439608, 15577323, 15917704, 16131448
- E2F1 (E2F transcription factor 1): PMID 15574415, 16827129
- MMP8 (matrix metallopeptidase 8): PMID 19330028
- TNF (tumor necrosis factor): PMID 10379864, 18388930, 9794839, 9843018
- PDCD1 (programmed cell death 1): PMID 21802280
- PPARD (peroxisome proliferator activated receptor delta): PMID 28962521
- CLU (clusterin): PMID 15955107
- SLC5A5 (solute carrier family 5 member 5): PMID 12489024
- IFNA: PMID 15304625
- IFNA1 (interferon alpha 1): PMID 15176220, 15577320, 15577323, 16034308, 16260693
- PPARG (peroxisome proliferator activated receptor gamma): PMID 14512786, 28962521
- IFNB1 (interferon beta 1): PMID 16928243, 21846298
- CSF2 (colony stimulating factor 2): PMID 11061616
- CSF3 (colony stimulating factor 3): PMID 16120623, 16260693
- TERT (telomerase reverse transcriptase): PMID 20856939
- IFNA2 (interferon alpha 2): PMID 11135225, 12374674, 12393984, 12439608, 12829675
- CTLA4 (cytotoxic T-lymphocyte associated protein 4): PMID 21802280
- FASLG (Fas ligand): PMID 16487513
- POMC (proopiomelanocortin): PMID 24412703

Disease: Melanoma
Identifier: MESH:D008545
